Set: PMC5558925-supp Gad.299958.117 Supp Table S1.xlsx-R1881 UP mTOR AR bound-Unnamed 12
Species: Homo sapiens
Database: Enrichr library Rummagene signatures
Study: PMC5558925
Set type: gene sets mined from supplementary tables of open-access papers
Resource: https://rummagene.com/

Labelled up (11):
- FOXO4 (forkhead box O4)
- SREBF1 (sterol regulatory element binding transcription factor 1)
- HIF1A (hypoxia inducible factor 1 subunit alpha)
- FOXO1 (forkhead box O1)
- PPARG (peroxisome proliferator activated receptor gamma)
- AR (androgen receptor)
- TP53 (tumor protein p53)
- STAT3 (signal transducer and activator of transcription 3)
- PPARGC1B (PPARG coactivator 1 beta)
- CEBPB (CCAAT enhancer binding protein beta)
- PPARGC1A (PPARG coactivator 1 alpha)
